Organism: Homo sapiens
Source: miEAA, miRTarBase mature

microRNAs (64):
- hsa-miR-3189-3p
- hsa-miR-1306-5p
- hsa-miR-1343-3p
- hsa-miR-4667-3p
- hsa-miR-4757-5p
- hsa-miR-548s
- hsa-miR-3187-5p
- hsa-miR-3686
- hsa-miR-338-3p
- hsa-miR-5688
- hsa-miR-6749-3p
- hsa-miR-769-5p
- hsa-miR-6878-3p
- hsa-miR-124-3p
- hsa-miR-508-5p
- hsa-miR-5189-5p
- hsa-miR-8083
- hsa-miR-6852-5p
- hsa-miR-1250-3p
- hsa-miR-6720-5p
- hsa-miR-4435
- hsa-miR-4778-5p
- hsa-miR-24-3p
- hsa-miR-186-5p
- hsa-miR-3187-3p
- hsa-miR-6744-3p
- hsa-miR-3133
- hsa-miR-6783-3p
- hsa-miR-6849-3p
- hsa-miR-3117-3p
- hsa-miR-7-1-3p
- hsa-miR-7-5p
- hsa-miR-3169
- hsa-miR-4772-3p
- hsa-miR-4469
- hsa-miR-4284
- hsa-miR-212-5p
- hsa-miR-4282
- hsa-miR-6512-3p
- hsa-miR-7-2-3p
- hsa-miR-6742-3p
- hsa-miR-6778-3p
- hsa-miR-661
- hsa-miR-1304-3p
- hsa-miR-26b-5p
- hsa-miR-1470
- hsa-miR-6890-3p
- hsa-miR-495-3p
- hsa-miR-23a-5p
- hsa-miR-612
- hsa-miR-766-3p
- hsa-miR-4759
- hsa-miR-588
- hsa-miR-23b-5p
- hsa-miR-4668-5p
- hsa-miR-1285-3p
- hsa-miR-6860
- hsa-miR-302c-5p
- hsa-miR-660-3p
- hsa-miR-4701-5p
- hsa-miR-5571-3p
- hsa-miR-6752-3p
- hsa-miR-939-3p
- hsa-miR-5582-3p

microRNA set: XRCC2
